cytidine deaminase activity
Sus scrofa, Gene Ontology annotations

Catalysis of the reaction: cytidine + H+ + H2O = uridine + NH4 and deoxycytidine + H+ + H2O = deoxyuridine + NH4+.

Identifier: GO:0004126
Synonyms: (deoxy)cytidine deaminase activity
Parent terms: is a hydrolase activity, acting on carbon-nitrogen (but not peptide) bonds, in cyclic amidines; is a deaminase activity
Aspect: molecular function
Evidence codes: IBA biological aspect of ancestor; IEA electronic annotation

Genes annotated directly (7):
- A0A287A3I4: enables, IBA
- A0A8D1IP51: enables, IBA
- AICDA (activation induced cytidine deaminase): enables, IBA; IEA
- APOBEC1 (apolipoprotein B mRNA editing enzyme catalytic subunit 1): enables, IBA
- APOBEC2 (apolipoprotein B mRNA editing enzyme catalytic subunit 2): enables, IBA; IEA
- CDA (cytidine deaminase): enables, IEA; IBA
- CDADC1 (cytidine and dCMP deaminase domain containing 1): enables, IEA
